GOBP_ANTEROGRADE_DENDRITIC_TRANSPORT_OF_NEUROTRANSMITTER_RECEPTOR_COMPLEX
Mus musculus, MSigDB 2026.2.Mm, GO biological process

anterograde dendritic transport of neurotransmitter receptor complex

Exact source: GO:0098971

Members (9):
- Kifap3 (kinesin-associated protein 3)
- Kif5c (kinesin family member 5C)
- Kif5a (kinesin family member 5A)
- Kif3b (kinesin family member 3B)
- Kif17 (kinesin family member 17)
- Kif5b (kinesin family member 5B)
- Kifc2 (kinesin family member C2)
- Septin9 (septin 9)
- Kif3a (kinesin family member 3A)
